Organism: Bos taurus
Source: Gene Ontology annotations
Aspect: cellular component
Evidence codes: IEA electronic annotation

Genes annotated directly (3):
- AGRN (agrin): located in, IEA
- LAMA1 (laminin subunit alpha 1): located in, IEA
- HSPG2 (heparan sulfate proteoglycan 2): located in, IEA

GO term: gel phase of basement membrane
Gel formed of proteglycans filling the basement membrane ECM space.
Identifier: GO:0140148
Parent terms: is a external encapsulating structure; part of basement membrane
